nhr-23 (Nuclear hormone receptor family member nhr-23) (part 2 of 2)
Caenorhabditis elegans, GTRD 18.06

Method: at least one ChIP-seq meta-cluster of the factor in the promoter, -1000 to +100 bp from the transcription start site

Bound genes, continued:
K02C4.2, K02C4.5, K02C4.7, K02C4.8, K02C4.9, K02D10.4, K02D7.8, K02D7.t1, K02E10.4, K02E10.6, K02E2.11, K02F2.11, K02F3.2, K02G10.14, K02G10.9, K03D3.2, K03H1.7, K04A8.11, K04A8.16, K04A8.17, K04A8.t2, K04A8.t3, K04B12.2, K04B12.8, K04C1.2,
K04C2.10, K04C2.11, K04C2.3, K04C2.8, K04C2.t3, K04D7.17, K04F10.1, K04F10.3, K04F10.7, K04G11.8, K04G2.15, K04G7.1, K05C4.2, K05C4.7, K06A4.13, K06A4.t1, K06G5.6, K06H7.2, K06H7.7, K07A1.19, K07A1.t1, K07A9.5, K07B1.7, K07C10.2, K07C10.5,
K07C10.6, K07C10.t1, K07C11.11, K07C5.11, K07C5.13, K07C5.2, K07C5.3, K07D4.1, K07D4.2, K07E3.1, K07E3.2, K07E3.4, K07E8.13, K07E8.7, K07F5.21, K07H8.14, K08B12.1, K08B12.6, K08B12.7, K08B12.8, K08B5.1, K08B5.4, K08B5.t2, K08D10.13, K08D12.3,
K08E5.11, K08E5.8, K08E7.11, K08E7.t1, K08F11.6, K08F11.7, K08F4.14, K08F4.3, K08F8.10, K08F8.11, K08F8.13, K08F8.8, K08F9.4, K08H2.7, K09A11.10, K09A11.t1, K09A9.9, K09C8.11, K09C8.t1, K09E9.4, K09E9.9, K09G1.1, K10B2.4, K10B3.1, K10B3.5,
K10C3.10, K10C3.11, K10C3.9, K10D2.5, K10D6.7, K10H10.11, K10H10.14, K11C4.6, K11D12.11, K11D2.4, K11D5.2, K11E4.7, K11E4.9, K11E4.t5, K11E4.t6, K11H12.12, K11H12.13, K11H12.8, K11H12.t1, K11H3.11, K11H3.9, K11H3.t2, K12G11.12, K12H4.5, kars-1,
kbp-1, kbp-3, kbp-4, kbp-5, kcc-1, kel-1, kel-3, kgb-1, kin-1, kin-14, kin-20, kin-29, kin-3, klc-1, kle-2, klf-1, klf-3, klp-13, klp-15, klp-18, klp-19, knl-1, knl-2, knl-3, krr-1,
ksr-2, kup-1, kynu-1, lact-3, lact-5, lact-8, lact-9, larp-1, larp-5, lbp-4, lbp-9, lcmt-1, ldb-1, ldh-1, ldp-1, lec-1, lec-4, lelo-4, lem-2, lem-3, lem-4, lep-2, let-383, let-4, let-504,
let-526, let-607, let-630, let-70, let-711, let-716, let-721, let-754, let-858, let-99, lev-9, lex-1, lgc-25, lgc-27, lgc-45, lgg-1, lgg-2, lgg-3, lgl-1, lgmn-1, lhgd-1, lhpp-1, lias-1, lido-7, lig-4,
lim-9, lin-1, lin-13, lin-14, lin-15B, lin-23, lin-25, lin-28, lin-29, lin-35, lin-36, lin-38, lin-4, lin-40, lin-42, lin-45, lin-46, lin-49, lin-53, lin-54, lin-59, lin-61, lin-66, lin-7, lin-9,
linc-105, linc-107, linc-108, linc-109, linc-114, linc-117, linc-118, linc-127, linc-131, linc-15, linc-153, linc-167, linc-2, linc-22, linc-27, linc-33, linc-43, linc-47, linc-54, linc-60, linc-72, linc-78, linc-8, linc-80, linc-84,
linc-90, linc-91, linc-92, lipl-6, lipt-1, lit-1, LLC1.120, lmd-1, lmd-2, lmtr-3, lnp-1, lon-1, lon-8, lpd-2, lpd-3, lpd-6, lpd-7, lpd-9, lpr-1, lpr-3, lpr-4, lpr-5, lpr-6, lrk-1, lron-10,
lron-8, lrpr-1, lsm-1, lsm-5, lsm-6, lsm-7, lst-1, lst-4, lst-5, lst-6, lsy-13, lsy-2, ltd-1, luc-7L3, M01E10.5, M01E10.t1, M01E10.t2, M01E5.t1, M01G5.1, M01H9.3, M02B7.2, M02D8.3, M02E1.1, M02F4.12, M02F4.t1,
M02F4.t2, M03A8.6, M03B6.3, M03B6.5, M03C11.3, M03F4.12, M03F4.13, M03F4.6, M04B2.11, M04B2.12, M04B2.4, M04F3.4, M04F3.5, M106.3, M106.6, M106.7, M110.3, M117.12, M117.3, M163.12, M163.13, M163.15, M163.16, M163.17, M163.19,
M18.6, M28.13, M57.3, M60.6, M7.15, M7.8, M70.5, M79.15, M79.5, M79.8, M88.10, maa-1, mab-10, madd-3, madf-11, madf-2, madf-8, madf-9, mafr-1, mag-1, mai-2, mak-1, mak-2, malt-1, mam-8,
manf-1, mans-1, mans-3, marb-1, marc-6, mars-1, mask-1, math-33, mau-2, mbf-1, mbk-1, mboa-2, mboa-6, mboa-7, mca-2, mcd-1, mce-1, mcm-10, mcm-2, mcm-3, mcm-3AP, mcm-4, mcm-5, mcm-7, mcrs-1,
mct-6, mcu-1, mdf-1, mdf-2, mdh-2, mdl-1, mdt-1.2, mdt-18, mdt-19, mdt-22, mdt-26, mdt-6, mdt-9, mec-17, mec-6, mecr-1, mef-2, meic-1, mekk-3, mel-26, mel-32, mel-46, melo-1, melo-2, memb-1,
mep-1, mes-2, mes-3, mesp-1, met-2, metl-1, metl-17, metl-2, metl-6, metr-1, mett-10, mev-1, mex-1, mff-2, mfsd-13.1, mgrn-1, mib-1, mics-1, micu-1, micu-3, mif-2, mif-3, mif-4, mig-15, mig-22,
mig-23, mig-38, mig-5, miga-1, mir-1831, mir-2207, mir-2213, mir-2214, mir-228, mir-229, mir-230, mir-237, mir-241, mir-253, mir-353, mir-354, mir-42, mir-43, mir-44, mir-47, mir-4920, mir-4929, mir-4937, mir-52, mir-53,
mir-54, mir-55, mir-5547, mir-5549, mir-5551, mir-5595, mir-56, mir-58.1, mir-64, mir-65, mir-66, mir-788, mir-79, mir-80, mir-800, mir-8186.2, mir-8196.1, mir-82, mir-8206, mir-8208, mir-8210, mir-84, mir-90, misc-1, mix-1,
miz-1, mlcd-1, mlt-3, mlt-7, mlt-9, mltn-1, mma-1, mmab-1, mmad-1, mml-1, mnk-1, moa-2, moag-4, mob-1, mob-3, mocs-1, mog-3, mog-4, mom-1, mpdu-1, mppb-1, mps-3, mpst-7, mpz-3, mpz-5,
mrck-1, mre-11, mrg-1, mrp-2, mrpl-1, mrpl-12, mrpl-15, mrpl-16, mrpl-17, mrpl-18, mrpl-19, mrpl-2, mrpl-20, mrpl-23, mrpl-28, mrpl-36, mrpl-37, mrpl-40, mrpl-45, mrpl-47, mrpl-49, mrpl-55, mrpl-58, mrpl-9, mrpr-1,
mrps-12, mrps-16, mrps-17, mrps-18B, mrps-21, mrps-24, mrps-25, mrps-28, mrps-31, mrps-35, mrps-6, mrps-7, mrt-2, msp-49, msp-52, mstr-1, mtch-1, mtcu-2, mtg-1, mtm-3, mtm-5, mtm-9, mtrf-1L, mtss-1, mtx-1,
mua-6, mus-101, mut-15, mut-7, mvk-1, myrf-1, myrf-2, mys-1, mys-4, nac-1, nadk-2, nap-1, nape-2, nars-1, nas-10, nas-23, nas-4, nasp-2, natb-1, natc-1, nath-10, nbet-1, ncap-1, ncbp-1, ncbp-2,
ncs-2, ndab-2, ndc-80, ndk-1, ndua-1, ndua-13, ndua-2, ndua-5, ndua-7, ndua-8, ndub-7, ndub-8, nduc-2, nduf-11, nduf-2.2, nduf-6, ndus-8, nduv-3, ndx-1, ndx-6, nefr-1, nekl-2, nep-1, nfi-1, nfm-1,
nfx-1, nfya-1, nfyc-1, ngat-1, nhl-2, nhr-104, nhr-105, nhr-114, nhr-119, nhr-127, nhr-131, nhr-132, nhr-135, nhr-141, nhr-142, nhr-143, nhr-152, nhr-155, nhr-156, nhr-165, nhr-168, nhr-172, nhr-175, nhr-177, nhr-178,
nhr-182, nhr-19, nhr-194, nhr-201, nhr-202, nhr-205, nhr-21, nhr-212, nhr-218, nhr-221, nhr-228, nhr-23, nhr-237, nhr-238, nhr-25, nhr-251, nhr-255, nhr-256, nhr-258, nhr-265, nhr-270, nhr-3, nhr-32, nhr-34, nhr-35,
nhr-43, nhr-46, nhr-47, nhr-48, nhr-49, nhr-50, nhr-56, nhr-57, nhr-58, nhr-65, nhr-68, nhr-69, nhr-74, nhr-75, nhr-77, nhr-78, nhr-79, nhr-80, nhr-81, nhr-85, nhr-90, nhr-94, nhr-97, nhx-3, nhx-4,
nhx-5, nhx-9, nifk-1, nipi-3, nit-1, nkat-3, nkb-3, nlp-24, nlp-27, nlp-29, nlp-31, nlp-34, nlt-1, nmad-1, nmat-2, noah-1, noah-2, nog-1, nol-10, nol-14, nol-53, nol-56, nol-58, nola-3, nos-3,
nosr-1, npp-1, npp-10, npp-12, npp-13, npp-14, npp-18, npp-19, npp-20, npp-22, npp-23, npp-3, npp-5, npp-6, npp-7, npp-8, npp-9, nprt-1, nra-2, nra-3, nrd-1, nrde-2, nrde-4, nse-4, nsf-1,
nspa-5, nspc-17, nspd-11, nspe-8, nsph-1.2, nssp-71, nst-1, nsun-1, nsun-5, ntl-11, ntl-2.1, ntl-2.2, nuaf-1, nuaf-7, nucb-1, nucl-1, nud-1, nuo-1, nuo-2, nurf-1, nxf-1, nxt-1, nyn-2, oac-46, oac-51,
obr-4, oga-1, ogt-1, orc-1, orc-3, orc-5, osgn-1, osta-3, ostb-1, ostd-1, ostf-4, otub-1, otub-2, oxy-4, pab-1, pab-2, pabp-2, pac-1, pafo-1, pah-1, pak-2, pals-22, pals-31, pan-1, panl-2,
panl-3, paqr-1, paqr-2, par-2, par-3, par-5, pas-1, pas-3, pas-4, pas-5, pas-7, pash-1, pat-4, patr-1, pbrm-1, pbs-1, pbs-2, pbs-3, pbs-4, pbs-7, pcaf-1, pcca-1, pcf-11, pch-2, pck-2,
pcmd-1, pcn-1, pcrg-1, pde-12, pdhk-2, pdi-2, pdi-3, pdi-6, pdp-1, pdr-1, pdtf-1, peb-1, pek-1, pen-2, penr-1, perm-3, perm-5, pes-5, pfd-1, pfd-3, pfd-4, pfd-5, pfd-6, pfs-2, pgm-2,
pgp-2, pgph-2, pgph-3, phaf-1, phb-1, phb-2, phdh-1, phf-10, phf-14, phf-34, phip-1, phka-1, phm-2, picd-1, pid-3, pif-1, pifk-1A, pifk-1B, pig-1, pigl-1, pigm-1, piit-1, piki-1, pinn-1, pir-2,
pisy-1, pix-1, pkc-3, pkg-2, pkhm-2, plc-4, pld-1, plin-1, plk-1, plk-2, plp-1, plp-2, plpp-1.3, plrg-1, pmk-2, pmk-3, pmlr-1, pmp-2, pmp-3, pmpl-1, pms-2, pmt-2, pnpt-1, pod-2, pola-1,
pold-1, pole-1, pole-4, polh-1, polq-1, popl-1, popl-7, pot-1, ppcd-1, ppfr-1, ppgn-1, pph-4.1, pph-4.2, pph-5, ppk-3, ppm-1.A, ppm-1.D, ppm-1.G, ppm-1.H, ppm-2, pptr-1, pptr-2, pqbp-1.1, pqbp-1.2, pqn-18,
pqn-20, pqn-21, pqn-27, pqn-39, pqn-41, pqn-51, pqn-59, pqn-68, pqn-70, pqn-71, pqn-80, pqn-87, pqn-96, praf-3, prcc-1, prel-3, pri-1, pri-2, prmt-1, prmt-5, pro-3, prp-19, prp-40, prp-8, prp-9,
prpf-4, prx-1, prx-11, prx-19, psd-1, psf-1, ptp-2, ptpn-22, ptps-1, ptr-1, ptr-10, ptr-14, ptr-15, ptr-2, ptr-4, ptr-6, ptrn-1, puf-12, puf-9, pugs-1, pugs-8, pus-1, pygl-1, qns-1, qua-1,
R01B10.2, R01B10.7, R01E6.19, R01H10.4, R01H2.8, R01H5.2, R01H5.t1, R02D5.16, R02D5.17, R02D5.20, R02D5.22, R02D5.23, R02E4.3, R02F2.1, R02F2.4, R02F2.5, R02F2.7, R03E1.t1, R03E1.t2, R03E9.10, R03E9.6, R03E9.7, R03E9.8, R03G5.6, R03G8.4,
R04A9.3, R04A9.t1, R04B5.5, R04D3.t2, R04D3.t3, R04E5.13, R04E5.14, R04E5.17, R04E5.9, R04E5.t2, R04E5.t3, R04E5.t6, R04F11.2, R04F11.5, R05D7.2, R05F9.14, R05F9.15, R05F9.9, R05G6.4, R05G6.5, R05H11.2, R05H11.4, R05H5.3, R06C1.10, R06C1.4,
R06C1.8, R06F6.12, R07E3.4, R07E3.6, R07E4.3, R07E4.5, R07E5.16, R07E5.17, R07E5.7, R08C7.1, R08C7.11, R08C7.16, R08D7.4, R08D7.8, R08E3.3, R08E3.9, R08E5.1, R09B5.11, R09E10.13, R09E12.9, R102.7, R106.8, R107.5, R10D12.13, R10E11.10,
R10E11.6, R10E4.1, R10H1.1, R11.t1, R11.t2, R11.t3, R119.5, R11A5.6, R11E3.1, R11H6.5, R12B2.12, R12B2.6, R12C12.13, R12C12.5, R12C12.6, R12C12.7, R12C12.8, R12E2.13, R12E2.17, R12E2.18, R13A5.16, R13A5.7, R13G10.5, R13H4.13, R13H8.4,
R144.16, R148.3, R151.11, R151.12, R151.18, R160.11, R166.10, R166.2, R166.8, R186.3, R186.8, R186.9, R53.11, R53.4, R53.9, R90.12, rab-1, rab-11.1, rab-14, rab-18, rab-30, rab-5, rab-6.2, rab-7, rabr-1,
rack-1, rad-23, rad-50, rad-51, rad-54.L, rad-8, rae-1, ragc-1, ran-1, ran-3, ran-4, ran-5, rars-1, ras-2, rbbp-5, rbc-1, rbc-2, rbd-1, rbg-1, rbg-2, rbg-3, rbm-12, rbm-25, rbm-26, rbm-28,
rbm-3.1, rbm-3.2, rbm-39, rbm-5, rbm-7, rbmx-2, rbpl-1, rbr-2, rbx-1, rbx-2, rcat-1, rcor-1, rcq-5, rde-10, rde-12, rde-2, rde-3, rde-4, rde-8, rec-1, reps-1, ret-1, rfc-1, rfc-2, rfc-4,
rfip-1, rfl-1, rfp-1, rft-2, rga-1, rga-4, rga-8, rgr-1, rha-1, rheb-1, rhy-1, rib-2, ric-19, rict-1, ril-1, riok-1, rips-1, rme-1, rme-4, rme-8, rmh-2, rml-3, rml-4, rml-5, rncs-1,
rnf-1, rnf-121, rnh-2, rnp-2, rnp-6, rnr-1, rocf-1, rol-3, rol-6, rol-8, rom-4, rom-5, romo-1, rpa-2, rpac-19, rpb-10, rpb-11, rpb-12, rpb-3, rpb-4, rpb-5, rpb-6, rpb-7, rpb-8, rpia-1,
rpl-10a, rpl-10L, rpl-11.2, rpl-12, rpl-13, rpl-14, rpl-15, rpl-17, rpl-18, rpl-18A, rpl-19, rpl-21, rpl-22, rpl-23, rpl-23A.2, rpl-24, rpl-26, rpl-27A, rpl-28, rpl-29, rpl-3, rpl-30, rpl-31, rpl-32, rpl-34,
rpl-35, rpl-35A, rpl-36, rpl-36A, rpl-37.1, rpl-37A, rpl-38, rpl-39, rpl-4, rpl-41.1, rpl-41.2, rpl-5, rpl-6, rpl-7, rpl-7A, rpl-8, rpl-9, rplp-0, rplp-2.1, rplp-2.2, rpn-11, rpn-12, rpn-13, rpn-2, rpn-3,
rpn-5, rpn-7, rpn-8, rpn-9, rpoa-1, rpoa-12, rpr-1, rps-10, rps-11, rps-12, rps-13, rps-14, rps-15, rps-15A, rps-17, rps-18, rps-19, rps-2, rps-20, rps-21, rps-23, rps-24, rps-25, rps-26, rps-27,
rps-27A, rps-28, rps-29, rps-3, rps-3A, rps-4, rps-5, rps-6, rps-7, rps-8, rps-9, rpsa-1, rpt-1, rpt-2, rpt-3, rpt-4, rpt-5, rpt-6, rrf-3, rrn-4.7, rrn-4.8, rsa-1, rsa-2, rsd-3, rsl-24D1,
rsp-1, rsp-2, rsp-3, rsp-5, rsp-6, rsp-7, rsp-8, rsr-1, rsu-1, rtcb-1, rte-1, rte-5, rtfo-1, rtw-5, rtw-6, ruvb-1, ruvb-2, sac-2, sacm-1L, saeg-1, sam-4, san-1, sap-140, saps-1, sar-1,
sars-1, sars-2, sas-4, sas-5, sas-6, sax-1, sax-2, sax-7, scav-2, scav-3, scc-1, scc-2, scc-3, scd-1, sco-1, scpl-3, scpr-1, scyl-1, sdc-1, sdc-2, sdha-1, sdhb-1, sdhd-1, sdn-1, sds-22,
sdz-1, sdz-35, sec-12, sec-15, sec-16A.1, sec-16A.2, sec-24.1, sec-3, sec-61.A, sec-61.B, sec-61.G, seip-1, sek-3, sel-10, sel-5, sel-9, selt-1.1, sem-5, sep-1, serp-1.1, set-16, set-2, set-21, set-26, set-4,
sft-4, sftb-1, sftb-6, sgt-1, shc-1, simr-1, sin-3, sip-1, sir-2.1, sir-2.2, ska-1, ska-3, skih-2, skn-1, skpt-1, slc-25A21, slc-25A29, slc-25A37, slc-25A42, slc-30A9, slc-36.1, slc-46A, sld-2, slfl-5, slmp-1,
slr-2, slrp-1, sls-1.9, sls-2.1, sls-2.13, sls-2.14, sls-2.15, sls-2.16, sls-2.17, sls-2.19, sls-2.2, sls-2.3, sls-2.4, sls-2.5, sls-2.6, sls-2.7, sls-2.8, sls-2.9, sluh-7, sly-1, sma-10, sma-2, sma-3, sma-9, smap-1,
smc-3, smc-4, smc-5, smc-6, smcl-1, smcr-8, smg-2, smg-5, smg-8, smgl-1, smgl-2, smim-14, smk-1, smo-1, smr-1, smrd-1, sms-2, smu-1, smu-2, smy-2, smy-3, smy-4, sna-2, sna-3, snb-1,
snf-12, snf-6, snfc-5, snpc-3.4, snpc-4, snpn-1, snr-1, snr-2, snr-3, snr-4, snr-6, snrp-3, snrp-40.1, snt-2, snu-13, snu-66, snx-1, snx-13, snx-17, snx-3, soc-2, soc-3, sod-1, sod-2, sod-4,
somi-1, sop-2, sop-3, sor-3, sorf-1, spas-1, spat-1, spat-2, spat-3, spc-1, spcs-2, spd-1, spd-5, spe-36, spe-39, spe-42, spe-46, spe-48, spgt-1, sph-1, spia-1, spig-12, spig-16, spig-18, spin-4,
spk-1, spl-2, spn-4, spo-11, spot-1, spp-13, spp-26, spr-2, spr-3, spt-16, spt-5, sptf-3, sptl-3, sqd-1, sqt-1, sqv-3, sqv-6, srdf-2.2, srdf-3, srdh-1, srf-5, srh-16, srh-17, srh-2, srh-269,
srh-76, srh-89, sri-5, srlf-1, srlf-34, srlf-36, srlf-7, srp-7, srpa-68, srpr-1.1, srpr-2.2, srr-10, srr-4, srrt-1, srv-7, srw-145, srw-82, srw-88, srx-125, srx-21, srx-89, srz-21, srz-74, srz-97, ssb-1,
ssup-72, sta-2, sti-1, stip-1, stl-1, str-176, str-31, strl-1, strm-1, subs-4, suca-1, sucl-1, sucl-2, suco-1, suds-3, suox-1, sup-1, sup-17, sup-26, sup-28, sup-35, sup-37, sup-39, sup-5, sup-6,
sup-7, supr-1, sur-2, sur-5, sut-2, sut-6, svh-5, swd-2.2, swp-1, sws-1, swsn-3, swsn-4, swsn-6, swsn-7, swt-4, syd-2, syf-1, syf-2, sym-1, sym-3, sym-4, symk-1, syp-4, sys-1, syx-5,
szy-20, T01B7.11, T01B7.5, T01C1.9, T01C1.t1, T01C3.2, T01C8.2, T01H3.3, T01H3.6, T01H3.8, T01H3.9, T02C12.6, T02C12.7, T02E1.2, T02E1.9, T03E6.13, T03E6.t1, T03F1.12, T03F7.14, T03F7.8, T03G6.1, T03G6.5, T03G6.6, T03G6.t1, T04A6.7,
T04A8.17, T04A8.8, T04C10.6, T04C10.7, T04C10.8, T04C12.1, T04C12.11, T04C12.14, T04C12.15, T04C12.18, T04C12.19, T04C12.21, T04C12.24, T04C9.12, T04C9.9, T04F3.1, T04F8.15, T04F8.2, T04F8.8, T04F8.t1, T04G9.4, T05A12.3, T05A12.4, T05A6.15, T05A8.9,
T05B11.9, T05C12.12, T05C12.13, T05H10.1, T06A4.3, T06C12.16, T06D8.11, T06D8.12, T06D8.17, T06D8.9, T06E4.16, T06E6.1, T06E8.4, T06E8.6, T06G6.13, T06G6.15, T06G6.6, T06H11.17, T06H11.18, T06H11.t2, T07A9.12, T07A9.15, T07D3.12, T07D4.5, T07E3.4,
T07F10.10, T07F10.12, T07F10.3, T07F12.1, T07F12.10, T07F12.8, T07H6.t1, T07H6.t2, T08B2.13, T08B2.t1, T08B6.64, T08G5.18, T08G5.3, T09A12.1, T09A5.15, T09A5.18, T09B4.16, T09B4.21, T09B4.4, T09B4.t2, T09B9.4, T09F3.2, T09F3.4, T09F3.6, T10B10.t1,
T10B10.t2, T10B5.12, T10B5.13, T10B5.3, T10B5.4, T10B9.11, T10B9.12, T10E10.11, T10E9.2, T10E9.8, T10F2.5, T10G3.3, T11G6.2, T11G6.3, T11G6.4, T12E12.44, T12G3.11, T12G3.2, T12G3.9, T13C5.3, T13C5.6, T13C5.7, T13F2.6, T13G4.4, T13H2.9,
T14B1.1, T14B4.10, T14B4.13, T14B4.14, T14B4.15, T14B4.3, T14B4.5, T14F9.12, T14F9.13, T14F9.14, T14F9.18, T14F9.2, T14F9.7, T14F9.9, T14F9.t1, T14G11.1, T14G8.3, T15B7.15, T15B7.18, T16G1.18, T16G1.9, T18D3.1, T18D3.9, T18D3.t1, T19A5.10,
T19A6.1, T19B10.17, T19B10.2, T19B4.8, T19B4.9, T19C3.11, T19C4.24, T19E7.25, T19E7.26, T19E7.29, T19H12.2, T19H5.4, T20B12.3, T20D4.13, T20D4.3, T20F10.2, T20F7.1, T21B4.18, T21B4.t1, T21G5.2, T21G5.8, T22A3.11, T22A3.t1, T22B7.8, T22C1.1,
T22C1.11, T22C1.12, T22C1.17, T22C8.6, T22E5.6, T22F3.10, T22F3.2, T22F3.t1, T22F3.t2, T22F3.t4, T23B12.6, T23E7.6, T23F1.8, T23F1.9, T23F1.t1, T23F11.10, T23F11.9, T23F6.3, T23G11.11, T23G11.12, T23H2.3, T23H2.6, T23H4.t1, T24A11.7, T24A11.8,
T24B8.12, T24B8.22, T24B8.7, T24C4.2, T24D3.2, T24F1.8, T24G10.2, T24H10.1, T24H10.11, T24H7.6, T25B9.8, T25B9.9, T25C12.8, T25E4.3, T25E4.t1, T25F10.10, T25F10.3, T25G12.15, T25G3.3, T26A8.4, T26A8.6, T26C11.4, T26C11.9, T26C11.t1, T26C5.2,
T26C5.3, T26E3.4, T26G10.1, T27A1.1, T27A10.11, T27A10.6, T27A10.9, T27A3.12, T27A3.9, T27A8.8, T27D12.10, T27D12.8, T27E4.17, T27E9.2, T27F6.8, T27F7.8, T28A11.6, T28B11.1, T28B11.12, T28B11.13, T28B11.14, T28B11.17, T28B11.18, T28B11.20, T28B11.21,
T28B11.22, T28B11.3, T28B11.6, T28B11.9, T28B4.14, T28B4.t1, T28B8.1, T28C12.10, T28C6.8, T28D6.11, T28D6.6, T28D6.t1, T28D6.t2, T28F2.1, T28F2.2, T28F2.t1, T28F4.1, T28F4.4, T28H10.2, taf-10, taf-11.1, taf-11.3, taf-12, taf-3, taf-4,
taf-6.2, taf-7.2, taf-8, tag-123, tag-124, tag-131, tag-196, tag-266, tag-267, tag-273, tag-280, tag-281, tag-294, tag-297, tag-30, tag-322, tag-325, tag-340, tag-342, tag-353, tag-52, tag-65, tag-72, tars-1, tasp-1,
tatn-1, tba-1, tba-2, tba-4, tba-8, tbb-1, tbb-6, tbc-11, tbc-14, tbc-2, tbc-20, tbc-6, tbcb-1, tbcd-1, tbck-1, tbg-1, tbx-7, tcab-1, tcer-1, tctn-1, tdo-2, tdpt-1, teg-1, teg-4, tent-5,
tep-1, tex-2, tfg-1, tftc-1, tgn-38, tgs-1, thk-1, thoc-5, thoc-7, thum-1, thum-3, tiar-1, tiar-2, tif-1A, tim-1, timm-17B.1, timm-23, timp-1, tin-13, tin-9.1, tin-9.2, tipn-1, tir-1, tkt-1, tlk-1,
tln-1, tlp-1, tmbi-4, tmed-1, tmed-10, tmed-3, tmem-107, tmem-131, toe-1, tofu-1, toh-1, tom-1, tomm-20, top-2, tos-1, tost-1, tpa-1, tpp-2, tps-2, tra-4, tram-1, trap-1, trap-2, trap-3, trap-4,
tre-1, trm-1, trm-2A, trmt-10A, trpp-10, trpp-9, trr-1, try-3, try-5, tsn-1, tsp-21, tsr-2, ttb-1, ttc-17, ttc-37, ttc-4, ttc-5, ttc-7, ttr-30, ttr-59, tts-1, tub-2, tufm-1, tufm-2, twf-2,
twk-10, twk-25, twk-5, txbp-3, txdc-12.1, txdc-12.2, txdc-9, txt-11, txt-18, txt-5, uaf-2, uba-1, uba-2, ubc-12, ubc-18, ubc-25, ubc-3, ubc-6, ubc-7, ubc-9, ubh-4, ubl-5, ubq-1, ubq-2, ubql-1,
ubr-4, ubr-5, ubxn-1, ubxn-2, ubxn-3, ubxn-6, ucr-1, ucr-2.1, ucr-2.2, uev-1, ufbp-1, ufc-1, ufd-1, ufd-2, ufd-3, uggt-1, ugt-12, ugt-13, ugt-26, ugt-58, ugt-64, ugt-66, ugt-8, ulp-2, umps-1,
unc-108, unc-115, unc-14, unc-16, unc-23, unc-33, unc-37, unc-40, unc-45, unc-50, unc-59, unc-62, unc-69, unc-73, unc-84, unc-85, unc-94, uncp-18, uri-1, urm-1, use-1, uso-1, usp-14, usp-3, usp-33,
usp-39, usp-4, usp-48, usp28, utp-20, utx-1, uvs-1, vab-10, vab-19, vars-1, vbh-1, VC5.2, vdac-1, VF13D12L.3, VF15C11L.1, vgln-1, vha-1, vha-12, vha-13, vha-14, vha-15, vha-16, vha-19, vha-3, vha-8,
vha-9, vhp-1, vig-1, viln-1, vit-2, vnut-1, vpr-1, vps-2, vps-25, vps-28, vps-32.1, vps-33.1, vps-33.2, vps-37, vps-39, vps-4, vps-45, vps-50, vps-51, vps-60, vps-72, vtip-1, VW02B12L.2, VW02B12L.t1, VW02B12L.t2,
W01A8.2, W01C8.13, W01C8.5, W01C9.6, W01D2.3, W01D2.7, W01D2.9, W01G7.4, W01H2.11, W02D3.4, W02D9.2, W02G9.6, W02H3.t1, W02H5.11, W02H5.17, W02H5.2, W03A5.2, W03B1.5, W03B1.9, W03C9.11, W03C9.5, W03C9.9, W03C9.t1, W03F8.4, W03F9.1,
W03G11.16, W03G11.17, W03G11.4, W03G11.t1, W03H9.2, W04A8.1, W04A8.2, W04A8.6, W04B5.3, W04B5.5, W04C9.2, W04C9.4, W04C9.6, W04D2.14, W04D2.4, W04D2.7, W04G3.15, W05B2.8, W05B5.1, W05H7.1, W06B11.7, W06D4.3, W06H8.12, W06H8.14, W06H8.15,
W06H8.16, W06H8.17, W06H8.5, W06H8.6, W07E11.1, W07E11.7, W07E6.5, W08D2.12, W08E12.7, W08E3.4, W08F4.18, W08F4.5, W08G11.6, W09B6.4, W09C5.1, W09C5.12, W09D10.5, W09D6.5, W09D6.t1, W09D6.t2, W09G10.t1, W09G12.10, W09G3.8, wac-1.1, wah-1,
wapl-1, WBGene00010429, WBGene00015973, WBGene00016041, WBGene00017953, WBGene00021803, WBGene00022116, WBGene00195249, wbp-11, wbp-4, wdr-20, wdr-23, wdr-46, wdr-48, wdr-5.1, wdr-5.2, wdr-5.3, wdr-60, wee-1.3, wht-3, wht-7, wip-1, wrb-1, wrm-1, wrt-1,
wrt-10, wrt-2, wrt-3, wshc-2, wshc-4, wts-1, wve-1, wwp-1, xbp-1, xbx-6, xnd-1, xnp-1, xpa-1, xpb-1, xpo-1, xpo-2, xpo-3, xpo-7, xrep-4, Y102A11A.5, Y104H12A.t1, Y105C5A.1268, Y105C5A.1272, Y105C5B.19, Y105C5B.5,
Y105C5B.t1, Y105C5B.t4, Y105E8A.13, Y105E8B.7, Y106G6A.6, Y106G6A.7, Y106G6D.5, Y106G6E.7, Y106G6H.16, Y110A2AL.18, Y110A2AL.t1, Y110A2AR.1, Y111B2A.12, Y111B2A.32, Y111B2A.33, Y111B2A.34, Y116A8C.50, Y116A8C.9, Y119C1A.1, Y119D3B.12, Y11D7A.10, Y11D7A.3, Y15E3A.13, Y15E3A.14, Y15E3A.8,
Y17D7C.3, Y17G7A.4, Y17G7B.18, Y17G7B.25, Y17G9B.5, Y18D10A.3, Y18D10A.4, Y18H1A.16, Y18H1A.9, Y22D7AL.10, Y22D7AL.11, Y22D7AL.17, Y22D7AL.6, Y22D7AL.9, Y22D7AL.t4, Y23H5A.9, Y23H5B.10, Y23H5B.7, Y24D9A.10, Y24D9A.6, Y24D9A.9, Y24F12A.1, Y25C1A.8, Y25C1A.t1, Y25C1A.t2,
Y32G9B.1, Y32H12A.8, Y34B4A.15, Y34B4A.7, Y34D9A.3, Y37A1B.330, Y37A1B.331, Y37A1B.332, Y37A1B.333, Y37A1B.334, Y37A1B.335, Y37A1B.336, Y37A1B.337, Y37A1B.t1, Y37B11A.3, Y37D8A.4, Y37E11AL.3, Y37E11AM.2, Y37E11B.5, Y37E11B.6, Y37E3.20, Y37E3.21, Y37E3.22, Y37E3.27, Y37E3.29,
Y38A10A.10, Y38A10A.7, Y38A10A.8, Y38C1AA.1, Y38C1BA.1, Y38E10A.22, Y38E10A.24, Y38E10A.30, Y38E10A.33, Y38E10A.t1, Y38F2AL.10, Y38F2AL.12, Y38F2AL.8, Y38F2AR.14, Y38F2AR.16, Y38F2AR.17, Y38H8A.1, Y39A1A.21, Y39A1A.22, Y39A1A.28, Y39A1A.29, Y39A1A.t1, Y39A3CL.3, Y39A3CL.4, Y39B6A.13,
Y39B6A.3, Y39B6A.34, Y39B6A.37, Y39B6A.43, Y39B6A.74, Y39B6A.t9, Y39E4B.10, Y39E4B.6, Y39G10AR.11, Y39G10AR.24, Y39G10AR.26, Y39G10AR.9, Y39G8B.1, Y39G8B.12, Y39G8B.2, Y40C5A.16, Y40C5A.17, Y41C4A.11, Y41C4A.12, Y41C4A.23, Y41C4A.24, Y41C4A.25, Y41C4A.9, Y41D4A.4, Y41D4A.6,
Y41D4B.4, Y41E3.1, Y41E3.459, Y41E3.8, Y41G9A.10, Y41G9A.5, Y42A5A.1, Y42A5A.11, Y42A5A.12, Y42G9A.3, Y42H9AR.1, Y42H9AR.4, Y43F4A.1, Y43F4B.10, Y43F8B.2, Y43F8C.22, Y43F8C.3, Y43F8C.7, Y44E3A.1, Y45F10D.7, Y45F3A.1, Y45G12B.2, Y46E12BL.2, Y46E12BL.9, Y46G5A.40,
Y46H3D.9, Y47D3A.1, Y47D3A.14, Y47D3A.32, Y47D3B.15, Y47D3B.16, Y47D3B.20, Y47D9A.1, Y47G6A.3, Y47H9C.14, Y47H9C.8, Y48A6B.3, Y48A6C.4, Y48B6A.18, Y48B6A.21, Y48B6A.23, Y48C3A.20, Y48C3A.25, Y48G1C.8, Y48G8AL.13, Y48G8AL.17, Y48G8AL.18, Y48G8AL.19, Y49A10A.2, Y49E10.16,
Y49E10.21, Y49F6B.2, Y49F6B.8, Y50D4A.1, Y50D4A.4, Y50D4A.5, Y50D4C.5, Y51H4A.939, Y51H7C.7, Y52B11A.10, Y52B11A.19, Y52B11A.3, Y53C12A.3, Y53C12B.1, Y53C12B.7, Y53C12B.8, Y53F4B.11, Y53F4B.47, Y53F4B.48, Y53F4B.54, Y53F4B.9, Y53G8AM.8, Y54E10A.10, Y54E10A.17, Y54E10BR.2,
Y54E5A.8, Y54F10AM.6, Y54F10AM.8, Y54F10BM.13, Y54F10BM.9, Y54G11A.17, Y54G11A.2, Y54G11A.7, Y54G2A.18, Y54G2A.26, Y54G2A.58, Y54G2A.68, Y54G2A.69, Y54G2A.76, Y55B1AR.2, Y55F3AM.13, Y55F3AM.9, Y55F3AR.2, Y55F3BR.1, Y55F3BR.15, Y55F3BR.17, Y55F3BR.19, Y55F3BR.9, Y56A3A.33, Y57A10A.37,
Y57A10A.38, Y57A10A.39, Y57A10A.41, Y57E12AL.1, Y57E12AL.6, Y57G11A.225, Y57G11C.1135, Y57G11C.1136, Y57G11C.3, Y57G11C.5, Y57G7A.1, Y58A7A.3, Y58A7A.4, Y59A8B.12, Y59A8B.24, Y59A8B.37, Y59E1B.5, Y59E1B.t2, Y59E9AL.36, Y59H11AR.6, Y60A3A.21, Y61A9LA.10, Y61A9LA.3, Y62E10A.13, Y62E10A.20,
Y62F5A.12, Y64H9A.2, Y65A5A.25, Y65A5A.t2, Y65B4BL.1, Y65B4BL.11, Y65B4BR.10, Y66A7AL.4, Y66A7AL.7, Y66A7AL.8, Y66A7AL.9, Y66D12A.10, Y67A10A.14, Y67A10A.343, Y67D2.2, Y67D8A.6, Y67D8A.7, Y67H2A.10, Y67H2A.2, Y69A2AR.18, Y69A2AR.39, Y69A2AR.41, Y69A2AR.t2, Y69E1A.15, Y71A12B.30,
Y71A12B.31, Y71D11A.7, Y71F9AL.19, Y71F9AL.20, Y71F9AL.9, Y71F9AR.2, Y71F9AR.9, Y71F9B.1, Y71F9B.20, Y71G10AR.5, Y71G12A.4, Y71G12B.13, Y71G12B.30, Y71G12B.35, Y71H2AM.20, Y71H2AM.3, Y71H2AM.6, Y71H2AM.t1, Y71H2B.8, Y73B3A.23, Y73B6BL.29, Y73C8B.1, Y73C8B.2, Y73C8B.3, Y73C8B.5,
Y73C8B.9, Y73E7A.1, Y73E7A.8, Y73F8A.1160, Y73F8A.1162, Y74C9A.6, Y75B12B.11, Y75B12B.12, Y75B12B.16, Y75B8A.23, Y75B8A.31, Y75B8A.33, Y75B8A.56, Y75B8A.7, Y76A2B.10, Y76B12C.6, Y77E11A.7, Y79H2A.13, Y79H2A.14, Y7A5A.t2, Y7A5A.t3, Y7A9D.66, Y7A9D.t3, Y81G3A.1, Y82E9BR.19,
Y82E9BR.27, Y82E9BR.3, Y82E9BR.30, Y82E9BR.t1, Y87G2A.1, Y87G2A.18, Y92H12BR.2, Y92H12BR.3, Y94H6A.3, Y94H6A.5, Y97E10AL.4, Y97E10AR.1, Y97E10C.1, Y97E10C.t1, Y9C9A.111, yap-1, yars-2, yju-2, ymel-1, zak-1, ZC13.1, ZC190.14, ZC204.14, ZC21.10, ZC239.6,
ZC308.4, ZC328.5, ZC373.5, ZC404.17, ZC412.10, ZC434.10, ZC434.3, ZC434.4, ZC434.9, ZC443.3, ZC443.8, ZC455.t1, ZC477.3, ZC504.13, ZC504.7, ZC504.9, ZC506.1, ZC513.15, ZC513.7, ZC581.7, zer-1, zfp-1, zfp-3, zfr-1, zhit-1,
zip-1, zip-2, zip-4, zip-9, zipt-11, zipt-9, ZK1067.10, ZK1067.t1, ZK1127.5, ZK1127.6, ZK1193.8, ZK1236.8, ZK1290.13, ZK1290.14, ZK1290.20, ZK1290.21, ZK1290.22, ZK1290.5, ZK1307.1, ZK1321.4, ZK154.5, ZK154.6, ZK154.t3, ZK154.t4, ZK154.t5,
ZK20.10, ZK20.8, ZK20.9, ZK265.11, ZK287.11, ZK287.7, ZK40.4, ZK40.5, ZK418.5, ZK470.11, ZK470.2, ZK484.10, ZK484.11, ZK484.6, ZK484.9, ZK524.4, ZK525.5, ZK525.8, ZK546.18, ZK546.19, ZK563.8, ZK563.t1, ZK593.13, ZK593.14, ZK593.3,
ZK6.8, ZK622.4, ZK622.8, ZK622.t1, ZK632.10, ZK632.11, ZK632.16, ZK632.17, ZK637.12, ZK637.14, ZK637.6, ZK643.2, ZK643.5, ZK643.9, ZK669.9, ZK673.2, ZK678.11, ZK678.t1, ZK678.t2, ZK678.t5, ZK686.2, ZK688.10, ZK688.5, ZK688.7, ZK697.16,
ZK742.8, ZK757.7, ZK783.8, ZK783.t1, ZK792.10, ZK795.2, ZK795.3, ZK816.3, ZK816.8, ZK816.9, ZK822.10, ZK822.9, ZK822.t1, ZK829.13, ZK829.7, ZK856.11, ZK856.16, ZK858.6, ZK892.3, ZK899.10, ZK899.9, ZK899.t1, ZK909.3, ZK909.6, ZK945.12,
ZK945.13, ZK970.10, ZK970.11, ZK973.24, ZK973.8, ZK994.7, ZK994.t2, zmp-2, zmp-3, znf-598, ztf-17, ztf-27, ztf-3, ztf-31, ztf-7, ztf-9, zwl-1, zyg-1, zyg-11, zyg-8, zyg-9
